PMC10210411-13058 2023 1627 MOESM4 ESM.xlsx-HR HER2- genes-Gene ERBB2
Homo sapiens, Enrichr library Rummagene kinases

Study: PMC10210411
Set type: gene sets mined from supplementary tables of open-access papers
Resource: https://rummagene.com/

Genes (653):
RAC1, ERCC4, CTNNA1, FDPS, ACTA2, TP53, MTHFR, VEGFA, ARHGAP26, FRS2, GLI2, IRF2, HLA-DRB1, RINT1, DDR2, CCDC6, H4C14, BMPR1A, TANC1, EGF, UGT1A7, ATRX, CSF1R, TOP2A, CBR3,
RAD50, SPEN, JAK2, AURKB, BARD1, OLIG2, ROS1, FGF7, RANBP2, FGF14, KDM5C, KRAS, IRS2, FCGR3B, FANCG, IDH1, CHD2, HNF1B, BIRC3, PPP1R15A, FANCL, IFNAR1, AURKA, AGO1, CYP2D6,
CRKL, JAK3, RET, IFNL1, CTLA4, TARBP2, FBXO11, BRIP1, CCND3, TP63, MEF2B, ZNF750, PAX3, HLA-DQB2, IDH2, VSIR, MAFB, ETS1, NBN, FH, CHEK2, H4C2, SRSF2, CUL4B, NOTCH1,
MAP2K4, PIM1, POLH, MAF, SETD2, NOTCH2, SDHB, SDHAF2, FGFR1, KAT6A, CD40, MALT1, MSH3, IKBKE, ABL1, KDR, PRSS3, MUTYH, LZTR1, RPS15, HDAC2, FLT1, FGF4, NTRK3, CTNNB1,
CD19, HRAS, FLT4, ESR1, TIGIT, TAF1L, HLA-DRB4, GNA11, DNMT3A, VEGFB, FGF8, MAX, IFNL3, PHGDH, PTPRD, SLX4, CUX1, CHEK1, CDKN1B, EPOR, JUN, ACVR1, HLA-DQA1, BCL2L1, HLA-DRA,
CBL, MYD88, ERBB4, ELOC, IL6R, KMT2B, SHH, APOB, BCL11B, ATP7B, GRIN2A, EZH2, SDHA, QKI, HSD3B2, PCBP1, TAP2, MET, MAP2K2, ECT2L, FOXO3, UGT1A1, SMAD4, ABRAXAS1, TPM1,
RXRA, CDKN2A, MAPK1, IFNGR2, FGF3, UGT1A10, CDKN1A, PTPN13, ZFHX3, RNF139, GATA2, TNFRSF14, BLM, PRKDC, CXCR4, ERCC5, NCOR1, HSPH1, EGLN1, ABCB1, SMARCE1, MSH2, CCNE1, PRSS2, H4C1,
FANCF, CASP8, MKI67, LDLR, SMARCB1, PPARD, TSHR, LAG3, PTPRT, TNFRSF9, CIC, PIK3CG, H1-4, ZRSR2, BAP1, RB1, SETBP1, CD274, LRP1B, BTK, WNK1, RHOA, ZNF217, FANCE, RPL5,
SLC47A1, STK11, GATA3, CD22, EPHB2, GALNT12, PRKAR1A, RUNX1T1, MED12, FANCA, IFIT1, POT1, PHLPP2, HSP90AA4P, FANCB, ZMYM3, PDCD1LG2, NQO1, EIF1AY, CIITA, CYLD, SMAD3, DOT1L, IL15, CD70,
KMT2A, DKC1, H4C5, ERCC3, SMARCA1, TAP1, AMER1, RICTOR, H3-3A, GNAS, RAD51D, POLD1, FANCC, PDGFRB, H4C11, FGF10, CTCF, ZNRF3, TRAF7, APC, H4C13, CUL4A, CKS1B, HDAC4, UGT1A8,
RIT1, NHERF1, LYN, SF3B1, CARD11, ARAF, XRCC2, PPP6C, UGT1A9, GABRA6, IL7R, GNA13, FOXP1, IFNL2, EGFR, FNTB, EPHB1, SMC1A, PIK3C2B, NSD2, PMS1, HLA-DQB1, MYCN, RECQL4, CDKN2C,
IFIT2, TBC1D12, RAD51C, PTPN11, CCND2, CTC1, TGFBR1, SYK, INPP4B, BCL7A, TBL1XR1, FGF6, SYNE1, ABCC3, YEATS4, PMS2, ERBB3, NT5C2, SPRED1, PTEN, RAF1, DPYD, MLLT3, POLE, EP300,
XRCC1, TNFAIP3, ING1, MCL1, SGK1, FOXO1, TSC2, WNK2, ERCC1, CDK6, CDKN1C, XPC, XPO1, PRKN, H3C13, IL10RA, PRDM1, PIK3CD, FCGR2A, ARID2, ITPKB, BCLAF1, TNF, ASXL1, BCL2L11,
TERT, MYH11, KMT2C, FGF5, H3-5, MAGI2, IDO1, PHOX2B, AKT2, CDK8, CEP57, SDHC, CDK12, TYMS, B2M, TCF7L2, BRCA2, SDHD, STAT3, FLCN, NCOR2, NF2, PIAS4, ASPSCR1, PTCH1,
RAD51, SOX9, CUL3, GSTP1, H3C14, PDGFRA, MITF, KDM6A, TENT5C, L2HGDH, IFNAR2, TET2, H4C9, FGF9, MAP2K1, PHLPP1, CYSLTR2, ZRSR2P1, ASNS, PRCC, EIF1AX, RBM10, NSD1, HDAC1, RAD54L,
PAK1, HLA-DQA2, H4C4, GATA6, BRD4, CD79A, RPS6KB1, KIF1B, SOCS1, AR, IFIT1B, TCF3, BRCA1, RHEB, SRC, FGFR4, BCR, PPP2R2A, MIB1, CD79B, MTHFD2, ARID1A, BTG1, CSF3R, UMPS,
H4C8, APLNR, NUP98, PML, HLA-DOB, PPARG, CHD4, FUBP1, MLH3, WRN, WEE1, RPTOR, AXIN2, FOXA1, HSD3B1, CDKN2B, UBE2T, PREX2, NRAS, HNF1A, ETV4, FGF2, FBXW7, BCOR, DNM2,
GRM3, MYB, GATA4, PPM1D, HAVCR2, SH2B3, SMAD2, PPP2R1A, ZNF471, EPHA2, ETV1, H3C15, EWSR1, STAT5A, AJUBA, ATR, ARID5B, H4C12, MAP3K7, TMEM127, ERBB2, MDM4, DICER1, CREBBP, MTOR,
SUFU, PBRM1, FUS, PTCH2, RAD51B, LCK, FANCD2, STAT6, STAT5B, ERRFI1, HGF, KMT2D, H4C16, HLA-DRB5, TFEC, H4C3, BCL10, GNAQ, FGFR3, PIK3R1, NUDT15, AXL, H4C6, BORCS8-MEF2B, TOP1,
MTAP, STAG2, KEAP1, HOXA11, SLIT2, ARID1B, ATIC, EPHA7, NOTCH4, DDB2, FANCI, GATA1, BCL6, FOXQ1, TGFBR2, ELF3, ENG, RAD21, TUSC3, POU2F2, MGMT, CCND1, VHL, RASA1, MPL,
PPARA, IFIT3, CARM1, IRF4, HOXB13, RARA, AXIN1, TBX3, ERG, SMARCA4, FGF1, NFE2L2, IRF1, SPOP, CDC73, DIS3, POLQ, PIK3CA, TAF1, CHD7, GPS2, XPA, ERCC2, MC1R, NHP2,
FGF23, STING1, ETV6, GPC3, PALB2, MRE11, NOTCH3, CBLB, FCGR3A, FLT3, PRSS3P2, CFTR, LMNA, RSF1, TCL1A, FAS, MSH6, SOX2, DYNC2H1, MAP3K1, EPCAM, LEF1, XRCC3, CRLF2, GEN1,
NFKBIA, LMO1, NTRK1, ABL2, EMSY, FGFR2, PDCD1, ETS2, WT1, CBFB, AKT1, GREM1, MYCLP1, STAT4, ARHGAP35, SUZ12, SLC26A3, CEBPA, KIT, TRAF3, SCG5, MLH1, H4C15, IFNGR1, CBLC,
HAS3, PIK3R2, CDH1, FANCM, MDM2, CHURC1-FNTB, CALR, CDK4, PALLD, PDK1, BCORL1, CTRC, HSD11B2, TFEB, MYCL, SLC49A4, SLC47A2, LATS1, TSC1, PIK3CB, MEN1, SMO, NTHL1, SEC23B, SOX10,
RUNX1, RRM1, CYP3A5, CYP1B1, FAT1, SMC3, KDM5A, HLA-DRB3, NRG1, FHIT, PRSS1, ACVR1B, DDX3X, HSP90AA1, NPM1, U2AF1, NF1, PHF6, PAX5, MN1, DIS3L2, CUL1, RNF43, FOXL2, KEL,
PAX7, PAX8, MS4A1, JAK1, SOD2, ATM, IKZF1, NKX2-1, TMPRSS2, ERCC6, HIF1A, KLF4, SEMA3C, BRAF, ALK, IL2RA, KLHL6, MTRR, TPMT, DAXX, NTRK2, PTPN22, AKT3, CYP2D7, CASR,
GLI1, TNFRSF17, ETV5
